Organism: Danio rerio
Source: Gene Ontology annotations
Aspect: biological process
Evidence codes: IMP mutant phenotype

Genes annotated directly (2):
- cars2 (cysteinyl-tRNA synthetase 2, mitochondrial): acts upstream of or within, IMP PMID:26278626
- ndnf (neuron-derived neurotrophic factor): involved in, IMP PMID:31883645

GO term: gonadotrophin-releasing hormone neuronal migration to the hypothalamus
The directional movement of a gonadotrophin-releasing hormone producing neuron from the nasal placode to the hypothalamus.
Identifier: GO:0021828
Synonyms: gonadotropin-releasing hormone neuronal migration to the hypothalamus
Parent terms: is a neuron migration; is a hypothalamic tangential migration using cell-axon interactions; part of hypothalamus gonadotrophin-releasing hormone neuron development
